complex cortical dysplasia with other brain malformations 6
Xenopus laevis, Alliance of Genome Resources disease annotations

A complex cortical dysplasia with other brain malformations that has material basis in autosomal dominant inheritance of heterozygous mutation in the tubulin beta class I (TUBB) gene on chromosome 6p21.

Identifier: DOID:0090136
Synonyms: CDCBM6
Parent terms: is a autosomal dominant disease; is a complex cortical dysplasia with other brain malformations
Evidence codes: IEA electronic annotation

Associated genes (2):
- tubb.S (tubulin beta class I S homeolog): implicated via orthology, IEA based on TUBB (Hsa)
- tubb.L (tubulin beta class I L homeolog): implicated via orthology, IEA based on TUBB (Hsa)
